Relations of Homo sapiens DMD in curated interaction databases, through Pathway Commons

DMD interacts with ABCA1 (IntAct/DIP) [PMID 25170080]; ACTA1 (BioGRID/HPRD) [PMID 1544421]; ACTC1 (HPRD) [PMID 11997265]; ADGRG2 (HPRD) [PMID 15174051]; ADRA1B (HPRD) [PMID 15174051]; ADRA1D (IntAct) [PMID 26617989, 27382054]; AGA (HPRD) [PMID 15174051]; AGRN (BioGRID) [PMID 29872149]; AHNAK (BioGRID) [PMID 22937058]; AHSG (HPRD) [PMID 15174051]; ALB (IntAct/BioGRID/HPRD) [PMID 15174051]; AMPD3 (HPRD) [PMID 15174051]; ANK2 (IntAct) [PMID 19109891]; ANLN (BioGRID) [PMID 31586073]; AP1M1 (HPRD) [PMID 15174051]; AP4E1 (HPRD) [PMID 15174051]; APOA1 (HPRD) [PMID 15174051]; APOA2 (HPRD) [PMID 15174051]; APOA4 (HPRD) [PMID 15174051]; APOC1 (HPRD) [PMID 15174051]; APOC2 (HPRD) [PMID 15174051]; APOC3 (HPRD) [PMID 15174051]; APOE (HPRD) [PMID 15174051]; APP (BioGRID) [PMID 21832049]; AQP4 (HPRD) [PMID 11717465].
DMD interacts with ARF6 (BioGRID) [PMID 34079125]; ARRB1 (IntAct/BioGRID) [PMID 17620599]; ATM (HPRD) [PMID 15174051]; BBC3 (HPRD) [PMID 15174051]; BCAR1 (BioGRID) [PMID 33001583]; BMI1 (IntAct) [PMID 34316702]; CABLES1 (HPRD) [PMID 15174051]; CADPS (HPRD) [PMID 12659812]; CADPS2 (HPRD) [PMID 12659812]; CAMTA1 (HPRD) [PMID 15174051]; CANX (DIP) [PMID 25170080]; CASK (IntAct/BioGRID) [PMID 32707033]; CAVIN1 (BioGRID) [PMID 22937058]; CD81 (IntAct) [PMID 32900848]; CDC25A (IntAct/BioGRID) [PMID 21988832]; CDC45 (HPRD) [PMID 15174051]; CDCP1 (HPRD) [PMID 15174051]; CEP44 (HPRD) [PMID 15174051]; CFB (HPRD) [PMID 15174051]; CFD (HPRD) [PMID 15174051]; CFH (HPRD) [PMID 15174051]; CFTR (IntAct) [PMID 36012204]; CHKB (HPRD) [PMID 15174051]; CLCA2 (HPRD) [PMID 15174051]; CNOT1 (HPRD) [PMID 15174051].
DMD interacts with CRB1 (HPRD) [PMID 15174051]; CROT (HPRD) [PMID 15174051]; CST3 (HPRD) [PMID 15174051]; CTNNA1 (IntAct/BioGRID) [PMID 26344197, 28514442]; CTNNAL1 (IntAct/BioGRID) [PMID 21115837, 25416956, 28514442, 32296183, 33961781]; CTSL (HPRD) [PMID 15174051]; CUL4A (BioGRID) [PMID 32235678]; DAG1 (BIND/IntAct/BioGRID/HPRD) [PMID 7592992, 10355629, 10932245, 11430802, 11717465, 19109891]; DCD (HPRD) [PMID 15174051]; DERL1 (HPRD) [PMID 15174051]; DGKG (HPRD) [PMID 15174051]; DGKZ (HPRD) [PMID 11352924]; DICER1 (HPRD) [PMID 15174051]; DISC1 (IntAct/BioGRID) [PMID 17043677, 31413325]; DRP2 (HPRD) [PMID 11430802]; DTNA (IntAct/BioGRID/HPRD) [PMID 9356463, 9419360, 10767429, 16448387, 28514442, 33961781]; DTNB (IntAct/BioGRID/HPRD) [PMID 9395493, 9419360, 10545507, 16448387, 25416956, 28514442 and 3 more]; F2 (HPRD) [PMID 15174051]; F7 (HPRD) [PMID 15174051]; FASLG (HPRD) [PMID 11741599]; FGA (HPRD) [PMID 15174051]; FLNA (DIP) [PMID 25170080]; FN1 (HPRD) [PMID 15174051]; GABBR1 (HPRD) [PMID 15174051]; GAN (BioGRID) [PMID 26460568].
DMD interacts with GARIN5B (HPRD) [PMID 15174051]; GCN1 (HPRD) [PMID 15174051]; GFAP (HPRD) [PMID 15174051]; GJC2 (HPRD) [PMID 15174051]; GRAP2 (HPRD) [PMID 15174051]; GSN (HPRD) [PMID 15174051]; H3-4 (IntAct/BioGRID) [PMID 30021884]; HAUS1 (IntAct/BioGRID) [PMID 25416956, 28514442, 33961781]; HAUS4 (IntAct/BioGRID) [PMID 28514442, 33961781]; HDAC2 (BioGRID) [PMID 30737378]; HNF4A (IntAct/BioGRID) [PMID 25910212]; HP (HPRD) [PMID 15174051]; HPX (HPRD) [PMID 15174051]; IFIT5 (IntAct/BioGRID) [PMID 28514442, 33961781]; IFNA6 (BioGRID) [PMID 16935300]; IGDCC4 (HPRD) [PMID 15174051]; IGHG1 (HPRD) [PMID 15174051]; IGKC (HPRD) [PMID 15174051]; INSYN1 (BioGRID) [PMID 33961781]; ITGA2 (HPRD) [PMID 15174051]; ITGB5 (HPRD) [PMID 15174051]; ITIH1 (HPRD) [PMID 15174051]; JARID2 (HPRD) [PMID 15174051]; KCNA4 (BioGRID) [PMID 33961781]; KCNJ12 (BioGRID/HPRD) [PMID 15024025].
DMD interacts with KCNJ4 (BioGRID) [PMID 15024025]; KCNMA1 (HPRD) [PMID 15174051]; KIF11 (DIP) [PMID 25170080]; KIF14 (BioGRID) [PMID 31586073]; KIF15 (IntAct/BioGRID) [PMID 26496610]; KIF23 (IntAct/BioGRID) [PMID 28514442, 33961781]; KLK3 (HPRD) [PMID 15174051]; KRT1 (HPRD) [PMID 15174051]; KRT10 (HPRD) [PMID 15174051]; KRT13 (HPRD) [PMID 15174051]; KRT14 (HPRD) [PMID 15174051]; KRT16 (HPRD) [PMID 15174051]; KRT19 (IntAct/HPRD) [PMID 16000376]; KRT5 (HPRD) [PMID 15174051]; KRT6A (HPRD) [PMID 15174051]; KRT6B (HPRD) [PMID 15174051]; KRT8 (IntAct/HPRD) [PMID 16000376]; KRT9 (HPRD) [PMID 15174051]; LAMTOR1 (BioGRID) [PMID 34079125]; LAT (HPRD) [PMID 15174051]; LDB3 (HPRD) [PMID 15174051]; LONRF3 (IntAct/BioGRID) [PMID 28514442, 33961781]; LPAR6 (IntAct/BioGRID) [PMID 26186194, 28514442, 33961781]; LRRC8E (IntAct/BioGRID) [PMID 28514442, 33961781]; LYN (BioGRID) [PMID 34079125].
DMD interacts with MAP3K5 (IntAct/BioGRID) [PMID 20936779]; MAPT (IntAct) [PMID 35063084]; MARCKS (BioGRID) [PMID 34079125]; MARK2 (BioGRID) [PMID 19945424]; MCM2 (BioGRID) [PMID 25963833]; MIA2 (HPRD) [PMID 15174051]; MYL4 (HPRD) [PMID 15174051]; NCOA3 (HPRD) [PMID 15174051]; NEDD4 (BioGRID) [PMID 22939629]; NFX1 (BioGRID) [PMID 17267499]; NLRC4 (HPRD) [PMID 15174051]; NOS1 (BioGRID) [PMID 7545544]; NPHS1 (HPRD) [PMID 15174051]; NUP58 (IntAct/BioGRID) [PMID 26496610]; OBSL1 (HPRD) [PMID 15174051]; OR2T6 (HPRD) [PMID 15174051]; OR3A2 (HPRD) [PMID 15174051]; OR8D2 (HPRD) [PMID 15174051]; OSBPL1A (IntAct/BioGRID) [PMID 28514442, 33961781]; PAGE1 (BioGRID) [PMID 33961781]; PAK5 (BioGRID) [PMID 31219614]; PALB2 (HPRD) [PMID 15174051]; PALS2 (IntAct/BioGRID) [PMID 28514442]; PCDH1 (HPRD) [PMID 15174051]; PCED1B (HPRD) [PMID 15174051].
DMD interacts with PDE4B (HPRD) [PMID 15174051]; PDZRN4 (HPRD) [PMID 15174051]; PEG3 (HPRD) [PMID 15174051]; PF4V1 (HPRD) [PMID 15174051]; PGM5 (HPRD) [PMID 7890770]; PICK1 (IntAct/BioGRID) [PMID 32296183]; PLA2G4F (HPRD) [PMID 15174051]; PLAG1 (HPRD) [PMID 15174051]; PLEKHA2 (BioGRID) [PMID 33961781]; PLEKHA4 (BioGRID) [PMID 31091453]; POU6F2 (HPRD) [PMID 15174051]; PPBP (HPRD) [PMID 15174051]; PRG4 (HPRD) [PMID 15174051]; PRKCSH (IntAct/BioGRID) [PMID 30021884]; PRNP (BioGRID) [PMID 11032878]; PRSS3 (HPRD) [PMID 15174051]; QTRT2 (HPRD) [PMID 15174051]; RANBP2 (HPRD) [PMID 15174051]; RANBP3 (HPRD) [PMID 15174051]; RESF1 (HPRD) [PMID 15174051]; REST (BioGRID) [PMID 27976729]; RLF (HPRD) [PMID 15174051]; RNF11 (BioGRID) [PMID 31985874]; RYR2 (HPRD) [PMID 15174051]; SACS (HPRD) [PMID 15174051].
DMD interacts with SCAF1 (HPRD) [PMID 15174051]; SCN5A (HPRD) [PMID 15174051]; SEC61B (HPRD) [PMID 15174051]; SEMA6C (HPRD) [PMID 15174051]; SERPING1 (HPRD) [PMID 15174051]; SETX (HPRD) [PMID 15174051]; SF3B2 (IntAct/BioGRID) [PMID 30021884]; SGCZ (HPRD) [PMID 12189167]; SGO2 (HPRD) [PMID 15174051]; SH3BP5 (HPRD) [PMID 15174051]; SIRT2 (IntAct/BioGRID) [PMID 28514442, 33961781]; SIRT5 (BioGRID) [PMID 33961781]; SLA2 (HPRD) [PMID 15174051]; SLC1A5 (HPRD) [PMID 15174051]; SLC25A13 (HPRD) [PMID 15174051]; SLC9A8 (HPRD) [PMID 15174051]; SNTA1 (IntAct/BioGRID/HPRD) [PMID 7890602, 8576247, 9356463, 9412493, 10747910, 11717465 and 3 more]; SNTB1 (IntAct/BioGRID/HPRD) [PMID 7844150, 8576247, 28514442, 33961781]; SNTB2 (IntAct/BioGRID/HPRD) [PMID 7844150, 8576247, 22937058, 28514442, 33961781]; SNTG1 (BioGRID/HPRD) [PMID 10747910, 33961781]; SNTG2 (IntAct/BioGRID/HPRD) [PMID 10747910, 28514442, 33961781]; SORBS3 (HPRD) [PMID 15174051]; SPAST (HPRD) [PMID 15174051]; SPATA31A7 (HPRD) [PMID 15174051]; SPTLC1 (DIP) [PMID 25170080].
DMD interacts with ST13 (HPRD) [PMID 15174051]; TERF1 (BioGRID) [PMID 20811636]; TERF2 (BioGRID) [PMID 20811636]; THRAP3 (HPRD) [PMID 15174051]; TIAM1 (IntAct/BioGRID/HPRD) [PMID 15174051, 32203420]; TIPARP (BioGRID) [PMID 35439318]; TLN2 (HPRD) [PMID 15174051]; TMEM115 (HPRD) [PMID 15174051]; TNIP1 (BioGRID) [PMID 33961781]; TNS1 (IntAct/BioGRID) [PMID 27880917]; TNS2 (IntAct/BioGRID) [PMID 27432908, 27880917, 28675297]; TNS3 (IntAct/BioGRID) [PMID 27880917]; TRAF3IP1 (IntAct/BioGRID) [PMID 17043677, 31413325]; TRAPPC11 (HPRD) [PMID 15174051]; TRIM25 (BioGRID) [PMID 29117863]; TRIM41 (IntAct/BioGRID) [PMID 28514442]; TRIM63 (BioGRID) [PMID 33106653]; TRMT2A (BioGRID) [PMID 33961781]; TSC22D1 (HPRD) [PMID 15174051]; TTN (HPRD) [PMID 15174051]; TTPAL (HPRD) [PMID 15174051]; TTR (HPRD) [PMID 15174051]; USP7 (BioGRID) [PMID 36243803]; UTRN (IntAct/DIP/BioGRID/HPRD) [PMID 10767429, 11430802, 25170080, 28514442, 33961781]; WDR54 (IntAct/BioGRID) [PMID 28514442, 33961781].
DMD interacts with XPO1 (BioGRID) [PMID 26673895]; ZGPAT (IntAct/BioGRID) [PMID 24981860]; ZNF232 (HPRD) [PMID 15174051]; ZNF292 (HPRD) [PMID 15174051]; ZRANB1 (BioGRID) [PMID 35944360].
DMD is in a complex with DAG1 (IntAct) [PMID 14681455, 19899002, 29068540]; DTNA (IntAct) [PMID 14681455, 19899002, 29068540]; DTNB (IntAct) [PMID 14681455, 19899002, 29068540]; SGCA (IntAct) [PMID 14681455, 19899002, 29068540]; SGCB (IntAct) [PMID 14681455, 19899002, 29068540]; SGCD (IntAct) [PMID 14681455, 19899002, 29068540]; SGCE (IntAct) [PMID 14681455, 19899002, 29068540]; SGCG (IntAct) [PMID 14681455, 19899002, 29068540]; SGCZ (IntAct) [PMID 14681455, 19899002, 29068540]; SNTA1 (IntAct) [PMID 14681455, 19899002, 29068540]; SNTB1 (IntAct) [PMID 14681455, 19899002, 29068540]; SNTG1 (IntAct) [PMID 14681455, 19899002, 29068540]; SSPN (IntAct) [PMID 14681455, 19899002, 29068540].